# MT-II

Organism: Homo sapiens
Source: DGIdb

Targets (4):
- MC1R (melanocortin 1 receptor): agonist; GuideToPharmacology
- MC3R (melanocortin 3 receptor): agonist; GuideToPharmacology
- MC4R (melanocortin 4 receptor): agonist; GuideToPharmacology
- MC5R (melanocortin 5 receptor): agonist; GuideToPharmacology
